increased susceptibility to age-related hearing loss
Mus musculus, Mouse Genome Informatics, Mammalian Phenotype annotations of single-gene genotypes

greater than normal loss of hearing associated with advancing age, manifest as reduced ability to perceive or discriminate sounds; the pattern and age of onset vary

Identifier: MP:0004748
Synonyms: decreased resistance to age-related hearing loss; decreased resistance to presbyacousia; decreased resistance to presbyacusis; decreased resistance to presbycusis; increased susceptibility to presbyacousia; increased susceptibility to presbyacusis
Parent terms: is a abnormal susceptibility to hearing loss

Genes whose perturbation gives this phenotype (26):
- Actb (actin, beta): Actb<em1Erv>/Actb<em1Erv> PMID:30012594
- Actg1 (actin, gamma, cytoplasmic 1): Actg1<tm1Erv>/Actg1<tm1.1Erv> PMID:20976199
- Adgrv1 (adhesion G protein-coupled receptor V1): Adgrv1<frings>/Adgrv1<frings> PMID:15820310
- Atp2b2 (ATPase, Ca++ transporting, plasma membrane 2): Atp2b2<dfw-2J>/Atp2b2<+> PMID:9325047; Atp2b2<tm1Ges>/Atp2b2<+> PMID:11950541; Atp2b2<Tmy>/Atp2b2<+>
- Barhl1 (BarH like homeobox 1): Barhl1<tm1Xia>/Barhl1<tm1Xia> PMID:12091321
- Cdh23 (cadherin related 23 (otocadherin)): Cdh23<ahl>/Cdh23<ahl> PMID:12910270; Cdh23<v>/Cdh23<+> PMID:12121736; Cdh23<v-2J>/Cdh23<+> PMID:12121736; 1 more
- Col1a1 (collagen, type I, alpha 1): Col1a1<Mov13>/Col1a1<+> PMID:2402497
- Cs (citrate synthase): Cs<ahl4>/Cs<ahl4> PMID:18280008
- Fbxo2 (F-box protein 2): Fbxo2<tm1Hlp>/Fbxo2<tm1Hlp> PMID:17494702
- Fign (fidgetin): Fign<fi>/Fign<fi>
- Fscn2 (fascin actin-bundling protein 2): Fscn2<ahl8>/Fscn2<ahl8> PMID:18662770
- Lrp2 (low density lipoprotein receptor-related protein 2): Lrp2<tm1Her>/Lrp2<tm1Her> PMID:17846082
- mpc202H: mpc202H/mpc202H PMID:27534441
- mpc203H: mpc203H/mpc203H PMID:27534441
- Myh9 (myosin, heavy polypeptide 9, non-muscle): Myh9<tm1.1Mjk>/Myh9<+> PMID:21908426
- Myo7a (myosin VIIA): Myo7a<4626SB>/Myo7a<+> PMID:14648237
- Ndp (Norrie disease (pseudoglioma) (human)): Ndp<tm1Wbrg>/Y PMID:12040033
- Nfkb1 (nuclear factor of kappa light polypeptide gene enhancer in B cells 1, p105): Nfkb1<tm1Bal>/Nfkb1<tm1Bal> PMID:16571762
- Ngfr (nerve growth factor receptor (TNFR superfamily, member 16)): Ngfr<tm1Jae>/Ngfr<tm1Jae> PMID:16564506
- Polg (polymerase (DNA directed), gamma): Polg<tm1Prol>/Polg<tm1Prol> PMID:16020738
- Ptprq (protein tyrosine phosphatase receptor type Q): Ptprq<mpc205H>/Ptprq<mpc205H> PMID:27534441
- sbse: sbse/sbse
- Slc44a2 (solute carrier family 44, member 2): Slc44a2<tm1.2Tec>/Slc44a2<tm1.2Tec> PMID:26463873
- Sod1 (superoxide dismutase 1, soluble): Sod1<tm1Cep>/Sod1<tm1Cep> PMID:10464373; Sod1<tm1Cep>/Sod1<+> PMID:10464373
- Timcc (TIM double twin CX3C motif chaperone): Fam136a<tm1a(KOMP)Wtsi>/Fam136a<tm1a(KOMP)Wtsi> PMID:37461313
- Tnfrsf11b (tumor necrosis factor receptor superfamily, member 11b (osteoprotegerin)): Tnfrsf11b<tm1Khs>/Tnfrsf11b<tm1Khs> PMID:16467704
